PMC5533726 F6
Homo sapiens, Enrichr library PFOCR Pathways 2023

Study: PMC5533726
Set type: genes read from a pathway figure of a published paper
Resource: https://pfocr.wikipathways.org/

Genes (9):
- ABI1 (abl interactor 1)
- GBF1 (golgi brefeldin A resistant guanine nucleotide exchange factor 1)
- MYB (MYB proto-oncogene, transcription factor)
- PIN1 (peptidylprolyl cis/trans isomerase, NIMA-interacting 1)
- PTPA (protein phosphatase 2 phosphatase activator)
- SOS1 (SOS Ras/Rac guanine nucleotide exchange factor 1)
- SOS2 (SOS Ras/Rho guanine nucleotide exchange factor 2)
- TF (transferrin)
- TRF
